Organism: Rattus norvegicus
Source: Gene Ontology annotations
Aspect: biological process
Evidence codes: IEA electronic annotation; IEP expression pattern; ISO sequence orthology

Genes annotated directly (6):
- C4bpa (complement component 4 binding protein, alpha): involved in, ISO
- C4bpb (complement component 4 binding protein, beta): involved in, ISO
- Gpx1 (glutathione peroxidase 1): acts upstream of or within, ISO
- Gpx2 (glutathione peroxidase 2): acts upstream of or within, ISO
- Ptafr (platelet-activating factor receptor): involved in, IEP PMID:10447766
- Reg3g (regenerating family member 3 gamma): involved in, IEA; ISO

GO term: response to symbiotic bacterium
Any process that results in a change in state or activity of a cell or an organism (in terms of movement, secretion, enzyme production, gene expression, etc.) as a result of a stimulus from a symbiotic bacterium, a bacterium living in close physical association with another organism.
Identifier: GO:0009609
Synonyms: response to symbiotic bacteria
Parent terms: is a response to symbiont; is a response to bacterium
